TRIMIPRAMINE
Homo sapiens, Probes & Drugs

Targets (37):
- SLC6A2 (solute carrier family 6 member 2): inhibitor; biochemical pActivity 5.61; drug target
- SLC22A1 (solute carrier family 22 member 1): cellular pActivity 4.56
- LMNA (lamin A/C): biochemical pActivity 4.75
- RECQL (RecQ like helicase): biochemical pActivity 5.5
- HTR2A (5-hydroxytryptamine receptor 2A): agonist
- OPRM1 (opioid receptor mu 1): biochemical pActivity 5.24
- CHRM2 (cholinergic receptor muscarinic 2): biochemical pActivity 6.8
- DRD1 (dopamine receptor D1): biochemical pActivity 6.83
- ADRA2B (adrenoceptor alpha 2B): other
- MEN1 (menin 1): biochemical pActivity 4.8
- CHRM3 (cholinergic receptor muscarinic 3): binding agent
- ADRB3 (adrenoceptor beta 3): binding agent
- TBXA2R (thromboxane A2 receptor): cellular pActivity 5.02
- ADRA1A (adrenoceptor alpha 1A): antagonist; cellular pActivity 6.79
- CYP3A4 (cytochrome P450 family 3 subfamily A member 4): biochemical pActivity 4.7
- CACNA1B (calcium voltage-gated channel subunit alpha1 B): cellular pActivity 4.96
- KMT2A (lysine methyltransferase 2A): biochemical pActivity 4.8
- DRD2 (dopamine receptor D2): other
- HTR3A (5-hydroxytryptamine receptor 3A): binding agent
- DRD5 (dopamine receptor D5): binding agent
- KCNH2 (potassium voltage-gated channel subfamily H member 2): biochemical pActivity 5.05
- NFO: biochemical pActivity 6.4
- SLC6A4 (solute carrier family 6 member 4): inhibitor; biochemical pActivity 6.83
- ADRB1 (adrenoceptor beta 1): binding agent
- SLC6A3 (solute carrier family 6 member 3): inhibitor; biochemical pActivity 5.42
- CHRM1 (cholinergic receptor muscarinic 1): cellular pActivity 6.51
- ADRA2A (adrenoceptor alpha 2A): antagonist; biochemical pActivity 5.9
- HTR1D (5-hydroxytryptamine receptor 1D): binding agent
- ADRB2 (adrenoceptor beta 2): binding agent
- PMP22 (peripheral myelin protein 22): biochemical pActivity 4.37
- CHRM5 (cholinergic receptor muscarinic 5): binding agent
- DRD3 (dopamine receptor D3): biochemical pActivity 7.75
- HRH1 (histamine receptor H1): antagonist; biochemical pActivity 8.85; drug target
- CHRM4 (cholinergic receptor muscarinic 4): binding agent
- HTR2C (5-hydroxytryptamine receptor 2C): binding agent, antagonist
- HTR1A (5-hydroxytryptamine receptor 1A): antagonist; biochemical pActivity 4.7
- ADRA1B (adrenoceptor alpha 1B): antagonist
